Set: SKM1
Species: Saccharomyces cerevisiae
Database: YeastEnrichr library PPI Hubs BioGRID 2018
Set type: interaction partners of the named gene

Genes (65):
SRO7, YRA1, SUT1, NBP2, SOL2, BNA1, RGD3, ELP2, RPS24B, RCM1, UBP9, MRP10, RNH70, UBP10, LSM1, MPT5, GUS1, PUF3, MCM3, DHH1, YNL284C-A, TPD3, LYS21, BEM1, YPS6,
PCL10, HST4, APM4, LFT1, SPE1, CCR4, CDC42, SEC2, IST2, ARC1, ISW1, HMG2, TRM112, CLA4, MEX67, BGL2, YPL088W, SCS22, STE3, SLN1, SAS10, MRP4, SWI6, APS2, MGL2,
EHT1, JJJ1, PTC1, YML096W, TRP3, GLO3, NCL1, EAF6, SCT1, GAS3, DUT1, SSF2, KIN3, CWC2, BUD16
